Organism: Mus musculus
Source: SMPDB, Enrichment Map gene sets
Note: members projected from human orthologs

Genes (8):
Gnaq, Gnb1, Gng2, Hrh1, Itpr1, Nfkb1, Plcb1, Prkcb

Pathway: Astemizole H1-Antihistamine Action
Identifier: SMP0059897
